Organism: Canis lupus familiaris
Source: Gene Ontology annotations
Aspect: molecular function
Evidence codes: IBA biological aspect of ancestor; IEA electronic annotation

Genes annotated directly (4):
- AHSG (alpha 2-HS glycoprotein): enables, IBA; IEA
- RECK (reversion inducing cysteine rich protein with kazal motifs): enables, IBA; IEA
- A2M (alpha-2-macroglobulin): enables, IEA; IBA
- PZP2 (PZP alpha-2-macroglobulin like 2): enables, IEA; IBA

Genes annotated directly: enables, IEA (38):
A0A8I3MSE1, A0A8I3NWR7, A0A8I3Q2Y9, A2ML1, AMBP, APLP2, APP, C3, C5, CD109, COL28A1, COL6A3, CPAMD8, CSTA, CSTB, FETUB, FURIN, HRG, KNG1, LOC119865675, LOC484960, LOC610614, PAPLN, PCSK1N, PSMF1,
SERPINE1, SERPINF2, SKIC2, SPINT1, SPINT2, SPINT3, SPINT4, TFPI, TFPI2, THBS1, WFDC8, WFIKKN1, WFIKKN2

Further genes annotated to more specific terms (129):
IGFBP7, LOC102154527, FSTL3, LOC102154212, SLCO5A1, A0A8I3N0A5, AGT, SERPINB13, CRIM1, CST3, SERPINB8, FSTL1, SPINK8, TIMP1, SORL1, BST2, SLCO4A1, A0A8I3RYT8, CFI, SPINK1, SPINK9, CST6, TIMP3, AGRN, CSTL1,
FSTL5, CRB2, WFDC10A, KAZALD1, SERPINF1, SERPINB2, SERPINA1, ITIH1, SERPINB12, ITIH4, PTTG1, SERPINH1, SMOC1, SLCO2B1, HTRA3, UBE2Z, SPARCL1, SPOCK1, SERPINB6, IGFBPL1, SERPINE3, LOC111092171, SERPINA9, HTRA4, ITIH3,
SERPINA12, SPINK6, HTRA1, CST11, CST7, TMEFF1, SMOC2, FSTL4, A0A8I3NF51, SERPINI2, SERPINC1, MANSC4, SERPINB10, LOC102156375, SERPINB7, SLCO1A2, MARCOL, C6, CST13, SPARC, SERPINB5, P01002, SPINK4, SERPINA3, ITIH2,
SLPI, SERPINA11, A0A8I3NES3, NGF, SLCO1C1, SERPINA7, SLCO1B2, SERPIND1, SLCO3A1, MIMS1, A0A8I3NEA3, SLCO2A1, WFDC13, SPINK5, SERPINB9, LTF, SPOCK2, SERPINA4, TIMP4, SERPINA14, SERPINA6, WFDC3, SLCO6A1, CSN2, ITIH5,
PRNP, WFDC5, LOC119878767, CAST, SPOCK3, FST, PI3, SERPINB1, A0A8I3N9D9, A0A8I3NVK9, SERPINA5, A0A8I3N4P7, SNCA, SERPINI1, LXN, CST8, SERPING1, LOC111097149, LOC485559, SPINK7, RARRES1, SERPINB11, SPINK14, CAPN2, TIMP2,
SLCO4C1, LOC102151692, WFDC2, TMEFF2

GO term: endopeptidase inhibitor activity
Binds to and stops, prevents or reduces the activity of an endopeptidase.
Identifier: GO:0004866
Parent terms: is a peptidase inhibitor activity; is a endopeptidase regulator activity
Child terms with annotated genes: serine-type endopeptidase inhibitor activity (125); cysteine-type endopeptidase inhibitor activity (26); metalloendopeptidase inhibitor activity (15); aspartic-type endopeptidase inhibitor activity (3)
